Gene set: Laryngeal_squamous_cell_carcinoma_cell
Species: Homo sapiens
Database: Enrichr library Jensen TISSUES
Set type: genes or proteins expressed in a tissue or cell type
Resource: http://tissues.jensenlab.org/

Genes (9):
- STK17A (serine/threonine kinase 17a)
- PAQR3 (progestin and adipoQ receptor family member 3)
- CCAT1 (colon cancer associated transcript 1)
- PFDN4 (prefoldin subunit 4)
- PRR20E (proline rich 20E)
- ZMYND11 (zinc finger MYND-type containing 11)
- MIR206 (microRNA 206)
- PRR20A (proline rich 20A)
- HSA-MIR-144-3P
